Pitpnb
Mus musculus, miEAA, miRTarBase mature

microRNAs (15):
mmu-miR-1b-5p, mmu-miR-297b-3p, mmu-miR-466a-3p, mmu-miR-466b-3p, mmu-miR-466c-3p, mmu-miR-466d-3p, mmu-miR-466e-3p, mmu-miR-466f-3p, mmu-miR-466m-3p, mmu-miR-466o-3p, mmu-miR-466p-3p, mmu-miR-467f, mmu-miR-467g, mmu-miR-5098, mmu-miR-669f-3p
